TBA (M125)
Homo sapiens, Blood transcription modules (Li and others, 2014)

Genes (11):
CDKN2B, ADGRD2, MAPRE3, PRKCG, FUT7, SOX15, TCF15, ZNF205, GP1BB, PSD, ELAVL3
